# NSC-60339

Organism: Homo sapiens
Source: DGIdb

Targets (8):
- RACGAP1 (Rac GTPase activating protein 1): DTC
- POLB (DNA polymerase beta): DTC
- EHMT2 (euchromatic histone lysine methyltransferase 2): DTC
- SUMO1 (small ubiquitin like modifier 1): DTC
- RAD54L (RAD54 like): DTC
- FEN1 (flap structure-specific endonuclease 1): DTC
- KDM4A (lysine demethylase 4A): DTC
- UBE2N (ubiquitin conjugating enzyme E2 N): DTC
